Organism: Drosophila melanogaster
Source: FlyEnrichr library GO Biological Process GeneRIF Predicted zscore
Set type: genes predicted for the term from their co-expression with genes already linked to it

Genes (89):
- 2mit (2mit)
- 5-HT2B (5-hydroxytryptamine (serotonin) receptor 2B)
- Ace (Acetylcholine esterase)
- Actbeta (Activin-beta)
- AGO1 (Argonaute-1)
- Alk (Anaplastic lymphoma kinase)
- alpha-Spec (alpha Spectrin)
- Appl (beta amyloid protein precursor-like)
- Atg1 (Autophagy-related 1)
- bchs (blue cheese)
- beta-Spec (beta Spectrin)
- brp (bruchpilot)
- bun (bunched)
- CadN (Cadherin-N)
- Cadps (Calcium-dependent secretion activator)
- CaMKII (Calcium/calmodulin-dependent protein kinase II)
- CASK (CASK)
- chn (charlatan)
- cmpy (crimpy)
- Cow (Carrier of Wingless)
- CRMP (Collapsin Response Mediator Protein)
- Dab (Disabled)
- Dap160 (Dynamin associated protein 160)
- DIP2 (DISCO Interacting Protein 2)
- dlg1 (discs large 1)
- EcR (Ecdysone receptor)
- Eip75B (Ecdysone-induced protein 75B)
- elav (embryonic lethal abnormal vision)
- ewg (erect wing)
- ey (eyeless)
- Fak (Focal adhesion kinase)
- fred (friend of echinoid)
- futsch (futsch)
- Galphao (G protein alpha subunit o)
- Gfrl (Glial cell line-derived neurotrophic family receptor-like)
- Hcs (Holocarboxylase synthetase)
- Hs3st-A (Heparan sulfate 3-O sulfotransferase-A)
- inaE (inactivation no afterpotential E)
- Klp64D (Kinesin-like protein at 64D)
- kug (kugelei)
- Lar (Leukocyte-antigen-related-like)
- Lrrk (Leucine-rich repeat kinase)
- mGluR (metabotropic Glutamate Receptor)
- mle (maleless)
- Nep3 (Neprilysin 3)
- Nf1 (Neurofibromin 1)
- Nlg2 (Neuroligin 2)
- Nlg3 (Neuroligin 3)
- Nrx-1 (Neurexin 1)
- nSyb (neuronal Synaptobrevin)
- Oamb (Octopamine receptor in mushroom bodies)
- Octalpha2R (alpha2-adrenergic-like octopamine receptor)
- pan (pangolin)
- Pcf11 (Pcf11 cleavage and polyadenylation factor subunit)
- Pka-C1 (Protein kinase, cAMP-dependent, catalytic subunit 1)
- Plc21C (Phospholipase C at 21C)
- PlexB (Plexin B)
- pum (pumilio)
- Pvf3 (PDGF- and VEGF-related factor 3)
- Rab3 (Rab3)
- RabX4 (RabX4)
- Rbfox1 (RNA-binding Fox protein 1)
- Rbp (RIM-binding protein)
- rg (rugose)
- RhoGAPp190 (Rho GTPase activating protein p190)
- robo3 (roundabout 3)
- rut (rutabaga)
- S6kII (Ribosomal protein S6 kinase II)
- Schip1 (Schwannomin interacting protein 1)
- Sema1a (Semaphorin 1a)
- Shal (Shaker cognate l)
- shep (alan shepard)
- shi (shibire)
- side (sidestep)
- Sik2 (Salt-inducible kinase 2)
- spen (split ends)
- Syn (Synapsin)
- Syt1 (Synaptotagmin 1)
- Syt4 (Synaptotagmin 4)
- Ten-a (Tenascin accessory)
- ths (thisbe)
- tow (target of wingless)
- toy (twin of eyeless)
- trio (trio)
- unc-104 (uncoordinated-104)
- unc-13 (unc-13)
- wdb (widerborst)
- wnd (wallenda)
- Zyx (Zyxin)

Gene list: neuron recognition (GO:0008038)
